Organism: Homo sapiens
Source: Rat Genome Database disease ontology annotations
Evidence codes: IAGP association of genotype and phenotype; ISS sequence or structural similarity

Genes annotated directly (1):
- HPS5 (HPS5 biogenesis of lysosomal organelles complex 2 subunit 2): IAGP from ClinVar; IAGP from OMIM; IAGP from ClinVar PMID:12548288; 6 more

Disease: Hermansky-Pudlak syndrome 5
A Hermansky-Pudlak syndrome that has material basis in homozygous mutation in the HPS5 gene on chromosome 11p14.
Identifier: DOID:0060543
Synonyms: HPS5; HPS5-RELATED CONDITION; HPS5-RELATED DISORDERS
Parent terms: is a Hermansky-Pudlak syndrome
